Organism: Mus musculus
Source: Alliance of Genome Resources curated wild-type expression
Aspect: anatomical structure

Genes expressed here (142):
- Dixdc1 (DIX domain containing 1): (TS22, RNA in situ) PMID:16378754; (TS25, RNA in situ) PMID:16378754
- Pdgfa (platelet derived growth factor, alpha): (TS23, immunohistochemistry) PMID:7649812
- Bmp4 (bone morphogenetic protein 4): (TS22, RNA in situ) PMID:7589793; (TS23, RNA in situ) PMID:10633853; 2 more
- Arnt (aryl hydrocarbon receptor nuclear translocator): (TS28, immunohistochemistry) PMID:12068950
- Id3 (inhibitor of DNA binding 3): (TS24, RNA in situ) PMID:8922523
- Dkk2 (dickkopf WNT signaling pathway inhibitor 2): (TS26, RNA in situ) PMID:15759274
- Sp7 (Sp7 transcription factor 7): (TS22, RNA in situ) PMID:19783797
- Rapgef5 (Rap guanine nucleotide exchange factor (GEF) 5): (TS24, RNA in situ) PMID:31163262; (TS23, RNA in situ) PMID:31163262; 1 more
- Dlx3 (distal-less homeobox 3): (TS23, RNA in situ) PMID:11180832
- Osr2 (odd-skipped related 2): (TS27, RNA in situ) PMID:23872338
- Dbx2 (developing brain homeobox 2): (TS23, RNA in situ) PMID:8798145
- Fmod (fibromodulin): (TS28, immunohistochemistry) PMID:22355375; (TS25, immunohistochemistry) PMID:22355375
- Fbln2 (fibulin 2): (TS26, RNA in situ) PMID:8850569; (TS23, RNA in situ) PMID:8850569; 1 more
- Xbp1 (X-box binding protein 1): (TS26, RNA in situ) PMID:11685542
- Mapk1 (mitogen-activated protein kinase 1): (TS24, immunohistochemistry) PMID:28825193; (TS22, immunohistochemistry) PMID:28825193
- Fhl2 (four and a half LIM domains 2): (TS24, immunohistochemistry) PMID:22461197; (TS22, immunohistochemistry) PMID:22461197
- Prkd1 (protein kinase D1): (TS26, RNA in situ) PMID:16377259
- Mycn (Mycn proto-oncogene, bHLH transcription factor): (TS23, RNA in situ) PMID:2031852
- Gja1 (gap junction protein, alpha 1): (TS24, RNA in situ) PMID:7771689; (TS24, immunohistochemistry) PMID:7771689
- Itga4 (integrin alpha 4): (TS23, RNA in situ) PMID:8522070
- Slit3 (slit guidance ligand 3): (TS26, RNA in situ) PMID:11520671
- Sema4d (sema domain, immunoglobulin domain (Ig), transmembrane domain (TM) and short cytoplasmic domain, (semaphorin) 4D): (TS27, RNA in situ) PMID:18799546
- Prdm1 (PR domain containing 1, with ZNF domain): (TS24, immunohistochemistry) PMID:12204275
- Trp53 (transformation related protein 53): (TS24, RNA in situ) PMID:1821855; (TS26, RNA in situ) PMID:1821855
- Dusp10 (dual specificity phosphatase 10): (TS26, immunohistochemistry) PMID:29445242; (TS24, immunohistochemistry) PMID:29445242; 1 more
- Ano10 (anoctamin 10): (TS26, RNA in situ) PMID:19059364
- Msx2 (msh homeobox 2): (TS22, immunohistochemistry) PMID:19251658; (TS24, immunohistochemistry) PMID:19251658
- Dspp (dentin sialophosphoprotein): (TS27, RNA in situ) PMID:18424784; (TS24, RNA in situ) PMID:18424784; 4 more
- Enpp2 (ectonucleotide pyrophosphatase/phosphodiesterase 2): (TS26, RNA in situ) PMID:10473125
- Fgf10 (fibroblast growth factor 10): (TS22, RNA in situ) PMID:15136142
- Frg1 (FSHD region gene 1): (TS26, immunohistochemistry) PMID:27234941; (TS24, immunohistochemistry) PMID:27234941; 2 more
- Sema3f (sema domain, immunoglobulin domain (Ig), short basic domain, secreted, (semaphorin) 3F): (TS26, RNA in situ) PMID:11231073; (TS24, RNA in situ) PMID:11231073
- Col1a1 (collagen, type I, alpha 1): (TS26, RNA in situ) PMID:10473125
- Tgfbr2 (transforming growth factor, beta receptor II): (TS23, RNA in situ) PMID:8541216
- Orai1 (ORAI calcium release-activated calcium modulator 1): (TS25, immunohistochemistry) PMID:26178077
- Slit2 (slit guidance ligand 2): (TS26, RNA in situ) PMID:11520671
- Dmp1 (dentin matrix protein 1): (TS24, RT-PCR) PMID:37213079; (TS26, RT-PCR) PMID:37213079; 1 more
- Nsd2 (nuclear receptor binding SET domain protein 2): (TS22, immunohistochemistry) PMID:25677622
- Creb3l1 (cAMP responsive element binding protein 3-like 1): (TS26, RNA in situ) PMID:11685542; (TS24, RNA in situ) PMID:11685542; 1 more
- Postn (periostin, osteoblast specific factor): (TS24, RNA in situ) PMID:15042709
- Mir145a (microRNA 145a): (TS26, RT-PCR) PMID:23430263
- Eif2ak3 (eukaryotic translation initiation factor 2 alpha kinase 3): (TS24, RNA in situ) PMID:32758541
- Mir711 (microRNA 711): (TS26, RNA in situ) PMID:20102707
- Acp5 (acid phosphatase 5, tartrate resistant): (TS26, RNA in situ) PMID:10853965
- Dkk3 (dickkopf WNT signaling pathway inhibitor 3): (TS27, RNA in situ) PMID:15759274
- Robo2 (roundabout guidance receptor 2): (TS22, RNA in situ) PMID:11520671; (TS26, RNA in situ) PMID:11520671
- Dlx2 (distal-less homeobox 2): (TS23, RNA in situ) PMID:11180832; (TS24, immunohistochemistry) PMID:7554927; 1 more
- Axin2 (axin 2): (TS23, knock-in reporter) PMID:19653310; (TS25, RNA in situ) PMID:15042511
- Etv1 (ets variant 1): (TS23, RNA in situ) PMID:9285689
- Mapk3 (mitogen-activated protein kinase 3): (TS22, immunohistochemistry) PMID:28825193; (TS24, immunohistochemistry) PMID:28825193
- Sema3b (sema domain, immunoglobulin domain (Ig), short basic domain, secreted, (semaphorin) 3B): (TS22, RNA in situ) PMID:11231073
- Ccn2 (cellular communication network factor 2): (TS24, immunohistochemistry) PMID:28825193; (TS27, immunohistochemistry) PMID:28825193; 1 more
- Zeb2 (zinc finger E-box binding homeobox 2): (TS24, RNA in situ) PMID:22350174; (TS22, RNA in situ) PMID:22350174
- Etv5 (ets variant 5): (TS23, RNA in situ) PMID:9285689
- Sox4 (SRY (sex determining region Y)-box 4): (TS22, RNA in situ) PMID:26864488
- Tac1 (tachykinin 1): (TS23, RNA in situ) PMID:7545574
- Lef1 (lymphoid enhancer binding factor 1): (TS24, RNA in situ) PMID:15649466; (TS26, RNA in situ) PMID:15649466; 1 more
- Etv4 (ets variant 4): (TS23, RNA in situ) PMID:9285689
- Gli2 (GLI-Kruppel family member GLI2): (TS23, RNA in situ) PMID:12385751
- Id2 (inhibitor of DNA binding 2): (TS24, RNA in situ) PMID:8922523
- Ntrk3 (neurotrophic tyrosine kinase, receptor, type 3): (TS25, RNA in situ) PMID:8223273
- Atf1 (activating transcription factor 1): (TS22, immunohistochemistry) PMID:29445242
- Maob (monoamine oxidase B): (TS25, immunohistochemistry) PMID:12900932; (TS24, RNA in situ) PMID:12900932
- Dcn (decorin): (TS25, immunohistochemistry) PMID:22355375
- Rspo4 (R-spondin 4): (TS22, RNA in situ) PMID:37651925
- Dkk1 (dickkopf WNT signaling pathway inhibitor 1): (TS23, RNA in situ) PMID:15759274; (TS27, RNA in situ) PMID:15759274; 3 more
- Nell1 (NEL-like 1): (TS22, immunohistochemistry) PMID:23264108; (TS24, immunohistochemistry) PMID:23264108; 2 more
- Mir455 (microRNA 455): (TS26, RNA in situ) PMID:20102707
- Robo1 (roundabout guidance receptor 1): (TS26, RNA in situ) PMID:11520671
- Ahr (aryl-hydrocarbon receptor): (TS27, RNA in situ) PMID:12068950; (TS27, immunohistochemistry) PMID:12068950; 1 more
- Homer1 (homer scaffolding protein 1): (TS28, immunohistochemistry) PMID:32070057; (TS22, immunohistochemistry) PMID:32070057; 1 more
- Mmp2 (matrix metallopeptidase 2): (TS22, RNA in situ) PMID:1471951; (TS22, RNA in situ) PMID:1373140; 3 more
- Sox5 (SRY (sex determining region Y)-box 5): (TS22, RNA in situ) PMID:26864488; (TS26, RNA in situ) PMID:26864488
- Jag1 (jagged 1): (TS26, RNA in situ) PMID:9108364; (TS23, RNA in situ) PMID:9108364
- Bmp2 (bone morphogenetic protein 2): (TS24, RNA in situ) PMID:7589793; (TS28, RNA in situ) PMID:18424784; 3 more
- Homer3 (homer scaffolding protein 3): (TS27, immunohistochemistry) PMID:32070057; (TS22, immunohistochemistry) PMID:32070057; 1 more
- Smad1 (SMAD family member 1): (TS23, RNA in situ) PMID:9566949
- Numb (NUMB endocytic adaptor protein): (TS28, immunohistochemistry) PMID:23841055
- Casp12 (caspase 12): (TS26, immunohistochemistry) PMID:33178702; (TS27, immunohistochemistry) PMID:33178702; 1 more
- Amelx (amelogenin, X-linked): (TS26, immunohistochemistry) PMID:19097165
- Dlx5 (distal-less homeobox 5): (TS23, RNA in situ) PMID:11180832
- Rspo2 (R-spondin 2): (TS23, RNA in situ) PMID:17035101
- Prkd2 (protein kinase D2): (TS26, RNA in situ) PMID:16377259
- Bsg (basigin): (TS23, immunohistochemistry) PMID:20369361; (TS26, RNA in situ) PMID:20369361; 4 more
- Prrx2 (paired related homeobox 2): (TS22, RNA in situ) PMID:1680375
- Hspg2 (perlecan (heparan sulfate proteoglycan 2)): (TS25, immunohistochemistry) PMID:23722005
- Homer2 (homer scaffolding protein 2): (TS27, immunohistochemistry) PMID:32070057; (TS22, immunohistochemistry) PMID:32070057; 1 more
- Inhba (inhibin beta-A): (TS22, RNA in situ) PMID:19587158; (TS24, RNA in situ) PMID:19587158
- Nrp2 (neuropilin 2): (TS22, RNA in situ) PMID:11231073; (TS24, RNA in situ) PMID:11231073
- Tgfb2 (transforming growth factor, beta 2): (TS24, RNA in situ) PMID:1723948
- Sema3a (sema domain, immunoglobulin domain (Ig), short basic domain, secreted, (semaphorin) 3A): (TS24, RNA in situ) PMID:11231073; (TS26, RNA in situ) PMID:11231073
- Aldh1a2 (aldehyde dehydrogenase family 1, subfamily A2): (TS26, RNA in situ) PMID:9106168
- Gli3 (GLI-Kruppel family member GLI3): (TS22, RNA in situ) PMID:8387379; (TS23, RNA in situ) PMID:12385751
- Fbln1 (fibulin 1): (TS26, RNA in situ) PMID:8850569; (TS26, immunohistochemistry) PMID:8850569; 1 more
- Smad2 (SMAD family member 2): (TS23, RNA in situ) PMID:9566949
- Mdk (midkine): (TS24, RNA in situ) PMID:7698992
- Tgfb1 (transforming growth factor, beta 1): (TS27, immunohistochemistry) PMID:28825193; (TS22, immunohistochemistry) PMID:28825193; 2 more
- Smarcad1 (SNF2 related chromatin remodeling ATPase with DExD box 1): (TS26, RNA in situ) PMID:1489724
- Atf6 (activating transcription factor 6): (TS24, RNA in situ) PMID:32758541
- Hmga2 (high mobility group AT-hook 2): (TS28, immunohistochemistry) PMID:30654938; (TS24, immunohistochemistry) PMID:30654938; 4 more
- Larp1 (La ribonucleoprotein 1, translational regulator): (TS22, RNA in situ) PMID:10878606
- Runx3 (runt related transcription factor 3): (TS23, RNA in situ) PMID:17352693
- Ptn (pleiotrophin): (TS24, immunohistochemistry) PMID:22382872; (TS26, immunohistochemistry) PMID:22382872
- Shh (sonic hedgehog signaling molecule): (TS22, immunohistochemistry) PMID:15151988
- Ntrk2 (neurotrophic tyrosine kinase, receptor, type 2): (TS26, RNA in situ) PMID:2555172; (TS25, RNA in situ) PMID:8223273
- Runx2 (runt related transcription factor 2): (TS22, RNA in situ) PMID:19783797; (TS22, RNA in situ) PMID:15136142
- Tgfb3 (transforming growth factor, beta 3): (TS24, RNA in situ) PMID:1723948
- Id4 (inhibitor of DNA binding 4): (TS24, RNA in situ) PMID:8922523
- Atoh1 (atonal bHLH transcription factor 1): (TS27, RNA in situ) PMID:19181188
- Itm2a (integral membrane protein 2A): (TS26, RNA in situ) PMID:25079563; (TS23, RNA in situ) PMID:25079563; 2 more
- Sack1h (scaffolding CK1 anchoring protein H): (TS23, immunohistochemistry) PMID:29676651; (TS26, immunohistochemistry) PMID:29676651; 1 more
- Nrp1 (neuropilin 1): (TS24, RNA in situ) PMID:11231073; (TS22, RNA in situ) PMID:11231073
- Map2k1 (mitogen-activated protein kinase kinase 1): (TS22, immunohistochemistry) PMID:18203667; (TS24, immunohistochemistry) PMID:18203667; 1 more
- Sparc (secreted acidic cysteine rich glycoprotein): (TS26, RNA in situ) PMID:11685542
- Msx1 (msh homeobox 1): (TS23, RNA in situ) PMID:2565810; (TS26, RNA in situ) PMID:1353971; 2 more
- Glis1 (GLIS family zinc finger 1): (TS27, RNA in situ) PMID:12385751; (TS23, RNA in situ) PMID:12385751
- Egfl6 (EGF-like-domain, multiple 6): (TS22, RNA in situ) PMID:11044626
- Rdh10 (retinol dehydrogenase 10 (all-trans)): (TS26, RNA in situ) PMID:17849458; (TS22, RNA in situ) PMID:17849458; 1 more
- Gtf2ird1 (general transcription factor II I repeat domain-containing 1): (TS27, immunohistochemistry) PMID:12971990; (TS25, immunohistochemistry) PMID:12971990; 3 more
- Tor1aip2 (torsin A interacting protein 2): (TS27, RNA in situ) PMID:20623326
- Map2k2 (mitogen-activated protein kinase kinase 2): (TS23, immunohistochemistry) PMID:18203667; (TS24, immunohistochemistry) PMID:18203667; 1 more
- Id1 (inhibitor of DNA binding 1, HLH protein): (TS24, RNA in situ) PMID:8922523
- Sox8 (SRY (sex determining region Y)-box 8): (TS22, RNA in situ) PMID:26864488
- Bcl11b (B cell leukemia/lymphoma 11B): (TS26, immunohistochemistry) PMID:19251658
- Aimp1 (aminoacyl tRNA synthetase complex-interacting multifunctional protein 1): (TS23, RNA in situ) PMID:11232242
- Ano3 (anoctamin 3): (TS26, RNA in situ) PMID:19059364
- Fus (fused in sarcoma): (TS23, RNA in situ) PMID:12950080
- Stub1 (STIP1 homology and U-Box containing protein 1): (TS26, western) PMID:37213079; (TS24, western) PMID:37213079; 4 more
- Rarg (retinoic acid receptor, gamma): (TS22, RNA in situ) PMID:1353971
- Reln (reelin): (TS22, RNA in situ) PMID:9337136
- Set (SET nuclear proto-oncogene): (TS22, RNA in situ) PMID:11461004
- Adcy3 (adenylate cyclase 3): (TS22, immunohistochemistry) PMID:28122017; (TS23, immunohistochemistry) PMID:28122017; 1 more
- Tnc (tenascin C): (TS23, immunohistochemistry) PMID:2451586; (TS22, immunohistochemistry) PMID:2451586; 1 more
- Zeb1 (zinc finger E-box binding homeobox 1): (TS24, RNA in situ) PMID:22350174; (TS22, RNA in situ) PMID:22350174
- Ano1 (anoctamin 1, calcium activated chloride channel): (TS26, RNA in situ) PMID:19059364
- Hgf (hepatocyte growth factor): (TS26, RNA in situ) PMID:8408200
- Fgf4 (fibroblast growth factor 4): (TS25, immunohistochemistry) PMID:28806497
- Ptprm (protein tyrosine phosphatase receptor type M): (TS26, RNA in situ) PMID:9510027
- Fgf3 (fibroblast growth factor 3): (TS22, RNA in situ) PMID:15136142
- Mir143 (microRNA 143): (TS26, RT-PCR) PMID:23430263
- Wnt5a (WNT family member 5A): (TS23, RNA in situ) PMID:21879290; (TS22, RNA in situ) PMID:21879290; 2 more
- Tff3 (trefoil factor 3, intestinal): (TS26, immunohistochemistry) PMID:28485250

Further genes annotated to more specific terms (139):
- Aldh1a1 (aldehyde dehydrogenase family 1, subfamily A1)
- Aldh1a3 (aldehyde dehydrogenase family 1, subfamily A3)
- Ankrd11 (ankyrin repeat domain 11)
- Ano6 (anoctamin 6)
- Appl2 (adaptor protein, phosphotyrosine interaction, PH domain and leucine zipper containing 2)
- Ascl5 (achaete-scute family bHLH transcription factor 5)
- Barx1 (BarH-like homeobox 1)
- Bmpr1a (bone morphogenetic protein receptor, type 1A)
- Bmpr2 (bone morphogenetic protein receptor type 2)
- Brd9 (bromodomain containing 9)
- Casp3 (caspase 3)
- Cd163 (CD163 antigen)
- Cd68 (CD68 antigen)
- Cdc50b (cell division cycle 50 P4-ATPase accessory subunit B)
- Chrna7 (cholinergic receptor, nicotinic, alpha polypeptide 7)
- Col5a1 (collagen, type V, alpha 1)
- Cpne7 (copine VII)
- Crabp1 (cellular retinoic acid binding protein I)
- Crabp2 (cellular retinoic acid binding protein II)
- Ctnnb1 (catenin beta 1)
- Dab1 (disabled 1)
- Dact1 (dishevelled-binding antagonist of beta-catenin 1)
- Dact3 (dishevelled-binding antagonist of beta-catenin 3)
- Dlx4 (distal-less homeobox 4)
- Dlx6 (distal-less homeobox 6)
- Dnaja1 (DnaJ heat shock protein family (Hsp40) member A1)
- Egfr (epidermal growth factor receptor)
- Egr1 (early growth response 1)
- Eif3i (eukaryotic translation initiation factor 3, subunit I)
- Epas1 (endothelial PAS domain protein 1)
- Erbb2 (erb-b2 receptor tyrosine kinase 2)
- Ercc3 (excision repair cross-complementing rodent repair deficiency, complementation group 3)
- Ern1 (endoplasmic reticulum to nucleus signalling 1)
- Evc2 (EvC ciliary complex subunit 2)
- Fam20c (FAM20C, golgi associated secretory pathway kinase)
- Fgfr1 (fibroblast growth factor receptor 1)
- Fosb (Fos B proto-oncogene, AP-1 transcription factor subunit)
- Foxj1 (forkhead box J1)
- Frzb (frizzled-related protein)
- Gapdh (glyceraldehyde-3-phosphate dehydrogenase)
- Gli1 (GLI-Kruppel family member GLI1)
- Gnrhr (gonadotropin releasing hormone receptor)
- Hand2 (heart and neural crest derivatives expressed 2)
- Has2 (hyaluronan synthase 2)
- Hey1 (hairy/enhancer-of-split related with YRPW motif 1)
- Hey2 (hairy/enhancer-of-split related with YRPW motif 2)
- Hif1a (hypoxia inducible factor 1, alpha subunit)
- Hsp90aa1 (heat shock protein 90, alpha (cytosolic), class A member 1)
- Hspa8 (heat shock protein family A (Hsp70) member 8)
- Hyal2 (hyaluronoglucosaminidase 2)
- Ibsp (integrin binding sialoprotein)
- Il11ra1 (interleukin 11 receptor subunit alpha 1)
- Il11ra2 (interleukin 11 receptor subunit alpha 2)
- Itga6 (integrin alpha 6)
- Itgb1 (integrin beta 1 (fibronectin receptor beta))
- Kdr (kinase insert domain protein receptor)
- Kit (Kit proto-oncogene receptor tyrosine kinase)
- Klf10 (Kruppel-like transcription factor 10)
- Klf4 (Kruppel-like transcription factor 4 (gut))
- Lfng (LFNG O-fucosylpeptide 3-beta-N-acetylglucosaminyltransferase)
- Lgr4 (leucine-rich repeat-containing G protein-coupled receptor 4)
- Lgr6 (leucine-rich repeat-containing G protein-coupled receptor 6)
- Lhx8 (LIM homeobox protein 8)
- Lrp4 (low density lipoprotein receptor-related protein 4)
- Lypd1 (Ly6/Plaur domain containing 1)
- Lyve1 (lymphatic vessel endothelial hyaluronan receptor 1)
- Map1lc3a (microtubule-associated protein 1 light chain 3 alpha)
- Mir875 (microRNA 875)
- Mki67 (antigen identified by monoclonal antibody Ki 67)
- mt-Atp6 (ATP synthase 6, mitochondrial)
- Mtnr1a (melatonin receptor 1A)
- Mtnr1b (melatonin receptor 1B)
- Ncam1 (neural cell adhesion molecule 1)
- Notch1 (notch 1)
- Notum (notum palmitoleoyl-protein carboxylesterase)
- Ntn3 (netrin 3)
- Nucleolin (nucleolin multifunctional protein)
- Pax9 (paired box 9)
- Pcdhga12 (protocadherin gamma subfamily A, 12)
- Pcna (proliferating cell nuclear antigen)
- Pdgfb (platelet derived growth factor subunit B)
- Pdgfra (platelet derived growth factor receptor, alpha polypeptide)
- Pdgfrb (platelet derived growth factor receptor, beta polypeptide)
- Pdlim7 (PDZ and LIM domain 7)
- Pgk1 (phosphoglycerate kinase 1)
- Pianp (PILR alpha associated neural protein)
- Pou2f1 (POU domain, class 2, transcription factor 1)
- Pou3f1 (POU domain, class 3, transcription factor 1)
- Ppp3ca (protein phosphatase 3, catalytic subunit, alpha isoform)
- Ppp3cb (protein phosphatase 3, catalytic subunit, beta isoform)
- Ppp3r1 (protein phosphatase 3, regulatory subunit B, alpha isoform (calcineurin B, type I))
- Prkar1a (protein kinase, cAMP dependent regulatory, type I, alpha)
- Prnp (prion protein)
- Prph (peripherin)
- Prrx1 (paired related homeobox 1)
- Ptch1 (patched 1)
- Ptch2 (patched 2)
- Rab23 (RAB23, member RAS oncogene family)
- Rbp1 (retinol binding protein 1, cellular)
- Ror2 (receptor tyrosine kinase-like orphan receptor 2)
- Rpl21 (ribosomal protein L21)
- Rps6ka1 (ribosomal protein S6 kinase A1)
- Rps6ka2 (ribosomal protein S6 kinase A2)
- Rps6ka3 (ribosomal protein S6 kinase A3)
- Rps6ka6 (ribosomal protein S6 kinase A6)
- Rspo1 (R-spondin 1)
- Satb2 (special AT-rich sequence binding protein 2)
- Sdc1 (syndecan 1)
- Sdc4 (syndecan 4)
- Slc10a7 (solute carrier family 10 (sodium/bile acid cotransporter family), member 7)
- Slc26a1 (solute carrier family 26 (sulfate transporter), member 1)
- Slc26a2 (solute carrier family 26 (sulfate transporter), member 2)
- Smoc2 (SPARC related modular calcium binding 2)
- Sost (sclerostin)
- Sostdc1 (sclerostin domain containing 1)
- Sox2 (SRY (sex determining region Y)-box 2)
- Sox9 (SRY (sex determining region Y)-box 9)
- Sp6 (trans-acting transcription factor 6)
- Spry4 (sprouty RTK signaling antagonist 4)
- Tcf7 (transcription factor 7, T cell specific)
- Tent5a (terminal nucleotidyltransferase 5A)
- Tfap2b (transcription factor AP-2 beta)
- Timp1 (tissue inhibitor of metalloproteinase 1)
- Timp2 (tissue inhibitor of metalloproteinase 2)
- Tjp1 (tight junction protein 1)
- Tmsb10 (thymosin beta 10)
- Traf1 (TNF receptor-associated factor 1)
- Traf4 (TNF receptor associated factor 4)
- Traf6 (TNF receptor-associated factor 6)
- Tuft1 (tuftelin 1)
- Vcan (versican)
- Wif1 (Wnt inhibitory factor 1)
- Wnt10a (WNT family member 10A)
- Wnt11 (WNT family member 11)
- Wnt4 (WNT family member 4)
- Wnt5b (WNT family member 5B)
- Wnt6 (WNT family member 6)
- Yap1 (yes-associated protein 1)
- Zfp354c (zinc finger protein 354C)

Structure: dental papilla
Identifier: EMAPA:32892
Parent terms: part of tooth mesenchyme
Child terms with annotated genes: upper jaw tooth dental papilla (34); lower jaw tooth dental papilla (114); molar dental papilla (165); incisor dental papilla (92)
